microRNA set: GO0030970 retrograde protein transport er to cytosol
Species: Mus musculus
Database: miEAA, miRWalk GO mature

microRNAs (2):
mmu-miR-17-5p, mmu-miR-223-3p
